Gene set: CCND1
Species: Homo sapiens
Database: Harmonizome dataset Pathway Commons Protein-Protein Interactions
Description: cyclin D1. The protein encoded by this gene belongs to the highly conserved cyclin family, whose members are characterized by a dramatic periodicity in protein abundance throughout the cell cycle. Cyclins function as regulators of CDK kinases. Different cyclins exhibit distinct expression and degradation patterns which contribute to the temporal coordination of each mitotic event. This cyclin forms a complex with and functions as a regulatory subunit of CDK4 or CDK6, whose activity is required for cell cycle G1/S transition. This protein has been shown to interact with tumor suppressor protein Rb and the expression of this gene is regulated positively by Rb. Mutations, amplification and overexpression of this gene, which alters cell cycle progression, are observed frequently in a variety of tumors and may contribute to tumorigenesis. [provided by RefSeq, Jul 2008] (NCBI Entrez Gene Database, 595)
Link: http://www.ncbi.nlm.nih.gov/gene/595
Set type: interacting protein
Association: protein-protein associations from low-throughput or high-throughput protein-protein interaction data
Measurement: association by data aggregation

Genes (607):
ABR, ACAP2, ACOT11, ACTN4, ADAM10, ADRM1, AGK, AHNAK, AIDA, AKAP8, AKT1S1, ANKRD11, ANXA1, ANXA11, ANXA2, ANXA3, ANXA4, ANXA5, ANXA6, ANXA7, ANXA9, AP1G1, AP1M2, AP2A1, AP2B1,
AP3D1, AR, ARAP1, ARCN1, ARF1, ARF4, ARHGAP35, ARHGAP8, ARHGEF10L, ARID4A, ARL1, ARL2, ARL6IP1, ARL8A, ASAH1, ASPSCR1, ATF2, ATG5, ATG7, ATM, ATP6V0C, ATP6V0D1, ATP6V1A, ATP6V1B2, ATP6V1C1,
ATP6V1C2, ATP6V1D, ATP6V1E1, ATP6V1G1, ATP6V1H, BAZ1A, BAZ1B, BCAP29, BCAP31, BCCIP, BET1, BIN1, BLOC1S5, BLOC1S6, BRCA1, BTRC, CAB39, CACYBP, CADPS2, CALM1, CALR, CAMK1, CANX, CARD11, CASK,
CCDC50, CCNA2, CCNB1, CCNB2, CCND3, CCNDBP1, CCNE1, CCNE2, CCNH, CCNJ, CDC20, CDC27, CDC42, CDC42BPB, CDC5L, CDH1, CDIPT, CDK1, CDK2, CDK3, CDK4, CDK5, CDK6, CDK7, CDKN1A,
CDKN1B, CDKN1C, CDKN2A, CDKN2B, CDKN2C, CDKN2D, CDT1, CENPV, CFL1, CHD3, CHD4, CHMP1A, CHMP1B, CHMP2A, CHMP5, CHP1, CHUK, CISD2, CKAP5, CKS1B, CKS2, CLTA, CLTC, CNN2, CNPY3,
COG3, COG4, COMMD3, COPB1, COPB2, COPE, COPG1, COPZ1, CPNE1, CPNE3, CREBBP, CRYAB, CSNK1A1, CSNK2A2, CTNNB1, CTNND1, CUL1, CUL3, CUL7, DCTN2, DCTN3, DGKK, DGKQ, DIAPH1, DIDO1,
DMTF1, DNM2, DNMBP, DNMT1, DOCK1, DOCK5, DOCK6, DST, DUSP3, DYNC1H1, DYNC1I2, DYNC1LI2, DYRK1A, DYRK1B, E2F1, E2F2, E2F3, E2F4, E2F5, ECSIT, EHD1, EHD4, EIF2B1, EIF2B2, EIF2B3,
EIF2B4, EIF2B5, EIF2D, ELAVL1, ELMO3, EP300, EPB41L2, EPHA2, EPS8, EPS8L2, EPS8L3, ERGIC1, ERGIC3, ERLIN1, ERLIN2, ESR1, EXOC1, EXOC2, EXOC3, EXOC4, EXOC5, EXOC6, EXOC7, EXOC8, FBXO31,
FBXO4, FBXO5, FBXO7, FBXW8, FGD4, FLNB, FLOT1, FNBP1L, FOXM1, FOXO4, FRMPD3, GAA, GBF1, GDI2, GIGYF2, GLIS2, GLYR1, GMNN, GNA11, GNAI1, GNAI2, GNAI3, GNAS, GNB1, GOLGA2,
GOLIM4, GOLPH3, GOPC, GOSR1, GOSR2, GPRC5A, GRB2, GRIPAP1, GSK3B, H2AB1, H2AC14, H2AC19, H2AC20, H2AC4, H2AC6, H2AC7, H2AX, H2AZ1, H3C15, H3C2, H4C6, HCFC1, HDAC1, HDAC2, HDAC3,
HDAC4, HDAC5, HERC5, HGS, HLA-C, HOOK1, HSP90AA1, HSP90AB1, HSPA1B, HSPA8, HTT, IFI27, ILKAP, INSM1, IPCEF1, IQGAP1, IQGAP2, IQGAP3, IST1, JAK1, KAT2B, KIF1A, KIF20B, KIF2A, KIF4A,
KIF5B, KIFC1, KLC1, KLC2, KLC4, KLF6, LAMP1, LGMN, LGR5, LIN7C, LMO7, LPL, LRCH4, LRP10, MAD2L1, MAP2K3, MAP2K4, MAPK1, MAPK11, MAPK12, MAPK14, MAPK15, MAPK3, MAPK7, MAPK8,
MAPK8IP3, MAPKAPK3, MAPRE1, MARK2, MCM10, MCM2, MCM3, MCM6, MCM7, MECP2, MNAT1, MOSPD2, MTOR, MVP, MYBL2, MYH9, MYO7B, MYOF, NAPG, NCAPG, NCOA1, NCOA3, NEUROD1, NIBAN2, NPDC1,
NRAS, NRBP1, NSF, NSMCE3, NUDC, NUP50, ORC4, OSBP, OSBPL10, PCNA, PDCD4, PDCD6, PDCD6IP, PDS5A, PDS5B, PGAM5, PHB1, PHB2, PIK3C2B, PIK3R1, PIN1, PITPNA, PITPNB, PKN2, PLA2G4A,
PLA2G4B, PLEC, PLEK2, PLEKHA2, PLEKHA5, PLEKHA7, PLEKHF2, PLEKHG3, PLEKHH1, PLIN3, PLS1, POLR1B, PPM1A, PPP1CA, PPP1CB, PPP1CC, PPP1R7, PPP1R9B, PPP2CA, PPP4R3A, PPP5C, PRAF2, PRKAB1, PRKACA, PRKAG1,
PRKAR2A, PRKCD, PRKDC, PRMT5, PSEN1, PSMA6, PTK2, PTP4A1, PTPN1, RAB10, RAB11B, RAB13, RAB14, RAB17, RAB18, RAB19, RAB1A, RAB21, RAB23, RAB2A, RAB33B, RAB35, RAB3GAP1, RAB43, RAB5A,
RAB5B, RAB5C, RAB6A, RAB7A, RAB8A, RAB9A, RABAC1, RABEP1, RABL3, RABL6, RAC1, RACGAP1, RACK1, RALA, RALB, RAN, RANBP1, RANBP17, RANGAP1, RAP1A, RAP1GDS1, RAP2B, RAPGEF4, RASL11A, RB1,
RBL1, RBL2, RBX1, RFC1, RGL2, RHEB, RHOA, RHOT1, RHOT2, RIF1, RIMS1, RINT1, RMND1, RPS27A, RPS6KA5, RRAS2, RSF1, RSU1, RTN3, RUNX1, RUNX3, SACM1L, SAR1A, SCAMP1, SCAMP2,
SCAMP3, SCARB2, SCFD1, SCFD2, SCP2, SDF4, SEC22B, SEC23A, SEC31A, SEC61A1, SEC61B, SEL1L, SEPTIN10, SEPTIN11, SEPTIN14, SEPTIN2, SEPTIN7, SEPTIN8, SEPTIN9, SFT2D3, SGK3, SHB, SIGMAR1, SKP1, SKP2,
SLC25A33, SLC30A9, SMAD2, SMAD4, SMARCA4, SMC1A, SMC2, SMC3, SMC4, SNAP23, SNF8, SNPH, SNX1, SNX12, SNX13, SNX14, SNX2, SNX3, SNX4, SNX5, SP1, SPECC1L, SPTBN1, STAG1, STAM,
STAMBPL1, STARD10, STARD5, STAT1, STAT3, STEAP3, STOML2, STX12, STX16, STX17, STX18, STX3, STX4, STX5, STXBP2, STXBP3, SUV39H1, SWAP70, SYK, SYNE2, SYNJ2BP, TAF1, TAGLN2, TAP1, TAP2,
TBC1D4, TCOF1, TEC, TFDP1, TFDP2, TFRC, THRA, THRB, TJP1, TJP2, TLN1, TLN2, TM9SF1, TMED10, TNFAIP8, TOM1, TP53BP2, TP73, TPX2, TRAPPC3, TRAPPC4, TRIM24, TRIM28, TRRAP, TSC1,
TSC2, TUBB, TXLNA, TXLNG, UBC, UBE2D1, UBTF, UCHL3, UHRF1, UHRF2, ULK3, UNC93B1, URGCP, USE1, USH1C, USP2, USP8, USP9X, VAC14, VAMP3, VAMP7, VAMP8, VAPA, VAPB, VASP,
VAV2, VIPAS39, VPS16, VPS18, VPS25, VPS26A, VPS28, VPS29, VPS33A, VPS33B, VPS35, VPS36, VPS37B, VPS4A, VPS4B, VPS51, VTA1, VTI1A, WASF2, WASHC2A, WASL, WDR77, XPO1, XPO4, XPO7,
XPOT, ZFPL1, ZFYVE1, ZNF8, ZW10, ZWILCH, ZWINT
